Organism: Homo sapiens
Source: Harmonizome dataset MW Enzyme Metabolite Associations
Set type: metabolite
Association: protein-metabolite associations from low-throughput or high-throughput metabolomics studies
Measurement: association by data aggregation

Genes (8):
- ALDH2 (aldehyde dehydrogenase 2 family member)
- ALDH3A2 (aldehyde dehydrogenase 3 family member A2)
- ALDH9A1 (aldehyde dehydrogenase 9 family member A1)
- ALDH1B1 (aldehyde dehydrogenase 1 family member B1)
- MAOB (monoamine oxidase B)
- MAOA (monoamine oxidase A)
- ALDH7A1 (aldehyde dehydrogenase 7 family member A1)
- AOC1 (amine oxidase copper containing 1)

Gene set: Indoleacetaldehyde
An aldehyde that is acetaldehyde substituted by an indolyl group. (Chemical Entities of Biological Interest Ontology, CHEBI_24823)
Link: https://www.kegg.jp/entry/C00637
